# regulation of reactive oxygen species biosynthetic process

Organism: Homo sapiens
Source: miEAA, miRPathDB GO Biological process mature

microRNAs (13):
hsa-miR-9-5p, hsa-miR-126-3p, hsa-miR-125a-5p, hsa-miR-221-3p, hsa-miR-625-3p, hsa-miR-224-5p, hsa-miR-21-5p, hsa-miR-135a-5p, hsa-miR-146a-5p, hsa-miR-199a-5p, hsa-miR-23a-3p, hsa-miR-101-3p, hsa-miR-143-3p
